Organism: Homo sapiens
Source: INOH, ConsensusPathDB

Genes (55):
- PYCR3 (pyrroline-5-carboxylate reductase 3)
- RARS1 (arginyl-tRNA synthetase 1)
- NOS3 (nitric oxide synthase 3)
- GLUD2 (glutamate dehydrogenase 2)
- GCLC (glutamate-cysteine ligase catalytic subunit)
- ALDH9A1 (aldehyde dehydrogenase 9 family member A1)
- GOT2 (glutamic-oxaloacetic transaminase 2)
- SMS (spermine synthase)
- SDHD (succinate dehydrogenase complex subunit D)
- SDHA (succinate dehydrogenase complex flavoprotein subunit A)
- ALDH1A1 (aldehyde dehydrogenase 1 family member A1)
- OTC (ornithine transcarbamylase)
- AMD1 (adenosylmethionine decarboxylase 1)
- GLUL (glutamate-ammonia ligase)
- P4HA1 (prolyl 4-hydroxylase subunit alpha 1)
- GLUD1P5 (glutamate dehydrogenase 1 pseudogene 5)
- SRM (spermidine synthase)
- CKMT1A (creatine kinase, mitochondrial 1A)
- AOC1 (amine oxidase copper containing 1)
- ALDH2 (aldehyde dehydrogenase 2 family member)
- CKB (creatine kinase B)
- NOS1 (nitric oxide synthase 1)
- GAD1 (glutamate decarboxylase 1)
- ASS1 (argininosuccinate synthase 1)
- GCLM (glutamate-cysteine ligase modifier subunit)
- FH (fumarate hydratase)
- GLUD1 (glutamate dehydrogenase 1)
- OAT (ornithine aminotransferase)
- ARG2 (arginase 2)
- ALDH7A1 (aldehyde dehydrogenase 7 family member A1)
- P4HA2 (prolyl 4-hydroxylase subunit alpha 2)
- SDHC (succinate dehydrogenase complex subunit C)
- GAD2 (glutamate decarboxylase 2)
- SAT1 (spermidine/spermine N1-acetyltransferase 1)
- PYCR1 (pyrroline-5-carboxylate reductase 1)
- ABAT (4-aminobutyrate aminotransferase)
- AOC3 (amine oxidase copper containing 3)
- MAOA (monoamine oxidase A)
- ARG1 (arginase 1)
- NOS2 (nitric oxide synthase 2)
- GATM (glycine amidinotransferase)
- MAOB (monoamine oxidase B)
- SDHB (succinate dehydrogenase complex iron sulfur subunit B)
- CKMT2 (creatine kinase, mitochondrial 2)
- CKMT1B (creatine kinase, mitochondrial 1B)
- ALDH3A2 (aldehyde dehydrogenase 3 family member A2)
- EPRS1 (glutamyl-prolyl-tRNA synthetase 1)
- ALDH4A1 (aldehyde dehydrogenase 4 family member A1)
- GAMT (guanidinoacetate N-methyltransferase)
- ODC1 (ornithine decarboxylase 1)
- ALDH1B1 (aldehyde dehydrogenase 1 family member B1)
- CKM (creatine kinase, M-type)
- AOC2 (amine oxidase copper containing 2)
- ASL (argininosuccinate lyase)
- GOT1 (glutamic-oxaloacetic transaminase 1)

Pathway: Arginine Proline metabolism
